GO term: isoleucine-tRNA ligase activity
Species: Candida albicans SC5314
Database: Gene Ontology annotations
Description: Catalysis of the reaction: L-isoleucine + ATP + tRNA(Ile) = L-isoleucyl-tRNA(Ile) + AMP + diphosphate + 2 H+.
Identifier: GO:0004822
Synonyms: isoleucyl-tRNA synthetase activity
Parent terms: is a aminoacyl-tRNA ligase activity
Aspect: molecular function
Evidence codes: IBA biological aspect of ancestor; IEA electronic annotation

Genes annotated directly (2):
- CAALFM_CR03400WA (isoleucine--tRNA ligase): enables, IEA; IBA
- ILS1 (isoleucine--tRNA ligase): enables, IBA
